PIP4P2 (Homo sapiens): relations recorded in curated interaction databases

PIP4P2 interacts with ARC (IntAct/BioGRID) [PMID 28514442, 33961781]; CDK5RAP3 (IntAct/BioGRID) [PMID 20164180, 28514442, 33961781]; CGAS (BioGRID) [PMID 30471916]; EIF2B1 (BioGRID) [PMID 33961781]; EIF2B2 (BioGRID) [PMID 33961781]; EIF2B3 (BioGRID) [PMID 33961781]; EIF2B4 (BioGRID) [PMID 33961781]; EIF2B5 (BioGRID) [PMID 33961781]; F10 (BioGRID) [PMID 33961781]; F9 (IntAct/BioGRID) [PMID 28514442, 33961781]; GDPD5 (IntAct/BioGRID) [PMID 28514442, 33961781]; GTF2IRD1 (BioGRID) [PMID 26275350]; IFT70B (IntAct/BioGRID) [PMID 27173435]; ITCH (IntAct) [PMID 37219487]; MAPT (IntAct) [PMID 35063084]; NEDD4 (IntAct/BioGRID) [PMID 33961781, 37219487]; NEDD4L (BioGRID) [PMID 19953087]; OC90 (BioGRID) [PMID 33961781]; PDE2A (BioGRID) [PMID 33087821]; PINK1 (IntAct/BioGRID) [PMID 32707033]; PRKAG3 (IntAct/BioGRID) [PMID 31900314, 32707033, 33961781]; RIPPLY3 (IntAct) [PMID 35914814]; SAAL1 (BioGRID) [PMID 33961781]; SGSM1 (BioGRID) [PMID 33961781]; SLC10A6 (IntAct/BioGRID) [PMID 32296183].
PIP4P2 interacts with SLC26A4 (BioGRID) [PMID 33961781]; SLC39A5 (IntAct/BioGRID) [PMID 28514442, 33961781]; TBC1D9 (IntAct/BioGRID) [PMID 28514442, 33961781]; TNF (IntAct/BioGRID) [PMID 32296183]; TRIM67 (BioGRID) [PMID 36215168]; TSG101 (IntAct) [PMID 37219487]; TSPAN15 (BioGRID) [PMID 33961781]; VAMP7 (BioGRID) [PMID 33961781]; ZFYVE27 (IntAct/BioGRID) [PMID 32296183].